Relations of Homo sapiens NCS1 in curated interaction databases, through Pathway Commons

NCS1 interacts with ABHD6 (IntAct/BioGRID) [PMID 28514442, 33961781]; ARF1 (IntAct) [PMID 16470652]; BAG1 (IntAct) [PMID 16470652]; BSPRY (IntAct/BioGRID) [PMID 28514442, 33961781]; C1QTNF2 (IntAct/BioGRID) [PMID 32296183]; C1orf115 (BioGRID) [PMID 33961781]; CALN1 (IntAct) [PMID 30073165]; CD69 (BioGRID) [PMID 33961781]; CDSN (BioGRID) [PMID 32296183]; CEP15 (BioGRID) [PMID 33961781]; CEP89 (IntAct/BioGRID) [PMID 26638075, 32296183, 33961781]; CFTR (IntAct) [PMID 36012204]; CNOT3 (IntAct/BioGRID) [PMID 28514442, 33961781]; CNR1 (IntAct) [PMID 30073165]; CRCP (BioGRID) [PMID 33961781]; CREM (IntAct/BioGRID) [PMID 32296183]; CTAG1A (IntAct/BioGRID) [PMID 32296183]; CTAG1B (IntAct/BioGRID) [PMID 32296183]; DEFB116 (BioGRID) [PMID 33961781]; DRD2 (BIND/BioGRID/HPRD) [PMID 12351722, 14709338, 21875085]; DRD3 (BIND/BioGRID/HPRD) [PMID 12351722]; DRD5 (BIND/HPRD) [PMID 12351722]; DTX2 (IntAct/BioGRID/HPRD) [PMID 16189514, 21516116, 25416956, 32296183]; ELAVL1 (BioGRID) [PMID 19322201]; FAS (BioGRID) [PMID 34917906].
NCS1 interacts with FBXL22 (BioGRID) [PMID 33961781]; FCGR3A (IntAct/BioGRID) [PMID 28514442]; FSD1 (BioGRID) [PMID 26186194, 33961781]; FZD7 (IntAct/BioGRID) [PMID 32296183]; GRK2 (HPRD) [PMID 12351722]; GSX1 (BioGRID) [PMID 33961781]; HMOX1 (BioGRID) [PMID 33961781]; HNRNPL (BioGRID) [PMID 28611215]; HSD17B3 (IntAct/BioGRID) [PMID 26186194, 28514442, 33961781]; HSFX1 (BioGRID) [PMID 33961781]; HSFX2 (BioGRID) [PMID 33961781]; ICAM1 (IntAct/BioGRID) [PMID 28514442, 33961781]; IL1RAPL1 (BioGRID/HPRD) [PMID 12783849]; INTS4 (BioGRID) [PMID 33961781]; KCND2 (BioGRID/HPRD) [PMID 11606724]; KDM3B (BioGRID) [PMID 22863883]; KIF21A (BioGRID) [PMID 22863883]; LRRC37A2 (BioGRID) [PMID 33961781]; LY6G6D (IntAct/BioGRID) [PMID 32296183]; MAP3K11 (BioGRID) [PMID 36736316]; MAP3K21 (IntAct/BioGRID) [PMID 32707033]; MAP3K9 (IntAct/BioGRID) [PMID 32707033, 33961781]; MAPT (IntAct) [PMID 35063084]; MEOX2 (BioGRID) [PMID 32296183]; MGLL (BioGRID) [PMID 33961781].
NCS1 interacts with MIEF2 (IntAct/BioGRID) [PMID 32296183]; MKRN2 (BioGRID) [PMID 32460013]; NAF1 (BioGRID) [PMID 22863883]; NBL1 (IntAct/BioGRID) [PMID 25416956]; NMT1 (IntAct/BioGRID) [PMID 28514442, 33961781]; NMT2 (IntAct/BioGRID) [PMID 28514442, 33961781]; NPIPB6 (BioGRID) [PMID 33961781]; NUFIP1 (BioGRID) [PMID 26186194, 33961781]; OXER1 (IntAct/BioGRID) [PMID 32296183]; PI4KB (BioGRID/HPRD) [PMID 11526106, 14607934]; PRDM4 (IntAct/BioGRID) [PMID 32296183]; PRKACA (BioGRID) [PMID 35271311]; RBCK1 (IntAct/BioGRID) [PMID 30561431]; RNASEH1 (IntAct/BioGRID) [PMID 32296183]; RNF19B (BioGRID) [PMID 33961781]; SFTPA2 (IntAct/BioGRID) [PMID 32296183]; SHARPIN (IntAct/BioGRID) [PMID 30561431]; SIGLEC9 (IntAct/BioGRID) [PMID 32296183]; SLC25A41 (IntAct/BioGRID) [PMID 26186194, 28514442, 33961781]; SNRPB (BioGRID) [PMID 22863883]; SPP1 (IntAct/BioGRID) [PMID 32296183]; SPRED2 (IntAct/BioGRID) [PMID 32296183]; SRP68 (BioGRID) [PMID 22863883]; SSX3 (BioGRID) [PMID 33961781]; TANK (IntAct/BioGRID) [PMID 30561431].
NCS1 interacts with TK1 (IntAct/BioGRID) [PMID 28514442, 33961781]; TMEM185A (IntAct/BioGRID) [PMID 26186194, 28514442, 33961781]; TNIP2 (IntAct/BioGRID) [PMID 30561431]; TRAF2 (IntAct/BioGRID) [PMID 30561431]; USP24 (IntAct/BioGRID) [PMID 28514442, 33961781]; XPO1 (BioGRID) [PMID 26673895]; YWHAB (BioGRID) [PMID 35271311]; YWHAG (BioGRID) [PMID 35271311]; YWHAZ (BioGRID) [PMID 35271311]; ZC3H10 (IntAct/BioGRID) [PMID 32296183].